Set: 18034892-Table1
Species: Homo sapiens
Database: Harmonizome dataset GeneSigDB Published Gene Signatures
Study: PMID:18034892
Link: http://genesigdb.org/genesigdb/signaturedetail.jsp?signatureId=18034892-Table1
Set type: PubMedID
Association: gene-PubMedID associations by PubMedID of publication reporting gene signature
Measurement: association by data aggregation

Genes (41):
ABCG2, ACKR3, ADAM19, AKR1C1, ANXA8, B4GALT1, CDH2, COL1A1, COL4A1, COL4A2, COL5A1, FRMD5, FSTL1, GLIPR1, ID2, IFI16, IGFBP7, IL6R, KRT4, LRPPRC, MATN2, MOB3B, MYL9, NEFL, NPTX1,
NR0B1, NTRK3, RAB3B, RUNX2, SFMBT2, SLC6A15, SPARC, SPOCK1, TAGLN, TGM2, THBD, TM4SF1, TNFAIP6, TNS1, ZNF267, ZNF567
